Set: Platelet count 30080 raw
Species: Homo sapiens
Database: Enrichr library UK Biobank GWAS v1
Set type: genes mapped to variants associated with a trait
Resource: https://www.ukbiobank.ac.uk/tag/gwas/

Genes (734):
APOB HBS1L TNFSF10 LGALS8 GRK5 ZNF644 TM2D1 SYNDIG1 DPYSL5 ZBTB25 ACSBG1 ARHGAP25 CBL HEATR3 SLC4A7 ULK3 TP53BP1 STMP1 TENT5C NSMCE2 WNT3 H2BC17 CABLES1 COL4A2 CCNH
SLC7A10 C2CD2 PYGB CHD9 ZBTB16 DOT1L MLXIPL GYPA MN1 CFDP1 RBPMS THRAP3 CHD3 CHURC1-FNTB RNF145 ANKRD28 KIT HPDL EGFR ATP5PO IGSF1 DRC12 FAM120AOS ZGPAT H2BC4
NAA25 CCND2 LIMS1 TCL1A ARHGAP45 ZFPM1 ABI2 INHBE THADA ENO1 NOTCH4 PLEKHD1 SOX6 BLTP3A BICD2 MYCL SERPINA1 DOCK8 IL40 DOK2 RUVBL1 MS4A7 DDO LRCH1 GFI1B
LRRC37A2 UBR3 SLC35G2 EDNRA STMN3 BCORL1 OR2AE1 RUNX1 ACVRL1 IFNG ANKMY1 CBX6 BCAS3 CCDC62 A2ML1 PPP1R12A CD300LF CACNA1C DOK7 POU2F1 ZPR1 KIF26A IPPK ABCC4 BAZ2A
EFTUD2 BAZ1B ANKRD26 N4BP2L2 PSTPIP1 RCOR1 NUDC PTPN13 PRKCE ETS1 JADE2 TRIM49B SIK3 RAB11FIP3 PDCD5 SBNO1 NCOR1 IGF2BP2 DIPK1A ADGRF2P ZNF132 SATB1 AK3 KLF3 HGFAC
CASTOR1 ARNT PTPRJ P2RX1 SETDB1 TP53 CD36 NRG4 DTX4 RHD ITGAD NFASC RFX6 DIP2B KIAA0232 ZCWPW1 STXBP6 MFSD2A RASAL2 UBE2K FUT8 AQP5 NAV3 THPO ABCC10
C8G SETBP1 SOCS1 ACTN1 RARB GSTA1 ETV1 ICA1L ELP5 SH2B3 CREB1 MXD3 CNEP1R1 GALNT2 RALB PPL SIRPA SERPINB9 KLLN MAP7 LMO4 ARHGEF11 KLF9 NSRP1 FUT2
PCYT1B GINS1 ELF1 PROX1 JCAD HFE CAPN3 RYBP RASSF3 MYMK PTGR3 MICALL1 ABCA6 PIM1 CDK6 GCH1 CDKN2B MTPN ACTN4 PRODH H1-10 RPP21 SAV1 ABL1 PTPN4
LGALS9B TNNI3 TLN1 TMC4 CHRDL1 DNAJC5B FRG1BP UBE2W SYK ARID1A YEATS2 IQGAP2 UBXN2A KAT5 YPEL4 CCDC63 PIK3R3 SOWAHC CCN3 CAPZA2 ST3GAL4 MFN2 C2CD5 RAD51B SCAND3
FGD6 TPM4 ENTPD1 DTYMK SGK1 DNAH12 IRF1 SENP7 WASL PDIA5 ZCCHC24 RTN4 CXXC5 TCHP OSGIN1 NF1 RNF212B MAPT TPM1 PKD2L1 FRMD5 SH3BP4 PTPRC BRD3 VLDLR
ADH4 TADA2A TMCC2 EHD3 MAST4 SRP9 CDC42SE2 SPG11 MAF CD164 TAL1 SIN3A MECOM FCGR3B SMAGP MTSS1 CYRIA SLC25A11 DENND2B NDUFAF2 FAM53B VSIG4 IGF1R RELA HYI
ARID2 NFATC1 CEP85 CBFA2T2 STRN PARP1 BID OR14J1 DYNC2LI1 MED28 PXK DYNC1H1 GADD45A CLEC2A ACHE TRAK2 ALPK2 MEX3C ANKRD27 ZFPM2 ZFP36L2 STXBP5 BCOR PRPF3 ZNF322
PDLIM2 CYP3A4 SLC38A4 ZNF641 TTBK2 GSTA2 RPH3A MSI2 ST7L PRKCZ PDS5B BCL2L11 GP6 ERG FAR2 ZSWIM6 CSNK1G1 HOMEZ CAVIN2 SEZ6 THEMIS2 AKAP10 BBX TBPL2 EIF4A3
USP30 GCSAML GP5 MRPL42 DLEU7 ZBTB20 PLCG2 SMG6 DOCK7 NFIB TRPV4 MNS1 SPRY1 TMEM161B CD226 LHFPL2 TBCA SKAP1 TRABD ATP4A CD9 BRF1 CNOT1 KIF1B COX19
PTEN DDHD1 CCDC18 PPIF NXNL2 XKR6 VAV1 BCL7C PRC1 LGR6 MEF2C VSTM4 GLIS2 PRRC2C TSBP1 MKLN1 CAMTA1 WWP2 SLC27A2 FOXO1 PACSIN2 ADGRV1 B4GALNT1 ANKDD1B SMIM21
FAM222B PLS3 PTPN1 UBR1 TNPO1 CASS4 BRD2 GCKR TRIM5 PRDM16 ZNF391 APOH SEPTIN5 GTF2H4 ARVCF ZMAT3 MYC IRS2 STRN3 SERPING1 ARHGAP42 IRS1 CD33 HAVCR1 GSDMC
HSD17B13 EMID1 NINJ2 MAP3K6 ATRX RPP14 MAP6D1 INTS4 TMPRSS6 GSTM1 ARPC2 REEP3 MXD1 HNF1A ACSL5 ADO DSE DPF1 BIN2 MICA ATP13A1 PKN3 SF3B1 MACROD1 TNFRSF13B
CCDC97 EAF2 MITF OPRD1 TCF4 MCFD2 RHOF RHCE SLFN14 KLHL1 PROSER2 EDEM3 HMGA1 IRAG1 SORBS1 HDAC9 SLCO1B1 SUFU ITSN1 EGF FLACC1 TRMO WWOX TET2 ZNF318
TERT NREP STK38 DNM3 PHLDA2 CPS1 FBXO34 MARCHF7 RSU1 CDKN2A PPP4R1 PDGFC USP7 NUP160 ASAP1 HLA-DPA1 PSMB7 YES1 ADCY9 DHX40 ZNF584 RLN2 PAK2 ERC2 NFE2L3
RNF150 PICALM CRLF3 CKAP5 DEPTOR TUBA1C MSN DENND2D SLC45A4 RNF215 ALKBH5 NAB1 NOP14 KIRREL3 NIBAN2 IL21 COPZ1 SCAMP1 SHB ELMO1 ALPK3 RAVER2 EHD4 NUCB2 PPP1R10
FAM182B NAA38 ITGA9 OCIAD2 SERTAD2 TOM1 TAOK1 ZNF367 KIF3B GRTP1 BAZ2B MAFB STARD8 JMJD1C CAPZB PLEKHO2 ERCC8 TESK2 RNF115 PDCD10 SH2D6 QSER1 FOXJ2 EDA2R ARK2N
PREX1 ITPK1 EXOC3L4 ESYT2 TCF12 LRRN2 CFAP77 PPARD CALR LAT PIK3C2A TNFSF13B BLK GLTP STON2 GOLM2 OR10C1 BUD13 ARID5B CAPN12 COL7A1 YPEL2 CPT1A TMEM170B FADS1
NOC3L LEKR1 TMEM217 CYP27A1 SLC22A4 CREBRF DOCK10 PDE8B OR2M5 PHLDB1 INO80B PLCL1 BABAM2 RIPOR2 GATA2 BZW2 LMNA SLC38A1 PPARG POR AHR DLK1 TSPOAP1 PTP4A2 QKI
ALKBH2 EFCAB5 KPNA7 HYCC2 BCL2 RTTN PIPOX LRRK2 TMEM170A HECTD4 ATM TYK2 MYEOV TRIML1 CD151 DUSP14 SLC39A13 ZC3HC1 ZEB2 SOX30 CD2AP ERI1 TNFRSF21 TIMD4 MARK4
CCBE1 WFDC3 MYL2 ZFP90 NDFIP1 APOLD1 ANKK1 ANKRD46 OR10W1 POGLUT3 FABP6 ERGIC2 AP3D1 CTSV CIMAP1A ZNF486 TTC31 GLI1 CARMIL1 BAK1 CSRNP1 NHP2 CERT1 SUCO FAM107B
TRIB2 CHCHD6 NKX2-3 NRF1 SLC27A3 GSTO1 RGS3 P4HA2 CYP26A1 POLR3H KIAA1614 PLEC SVEP1 HDAC7 PLCB1 DGKD HAUS6 MAP4 GATA5 ZNF592 PTCH2 MEF2D IVNS1ABP PEAR1 PVR
MEGF9 GSE1 C1orf105 ST6GAL1 ARHGEF12 MYO9B ELOVL1 UBR5 KDM7A DCAF5 ACRV1 HEMGN RAP2B KIF2A BACE1 LY75 REST NCK1 CD82 NFIC SLC7A5 ING5 CDC42EP3 MEIS1 APOBR
RSPH6A FABP2 GFI1 ARPC1A DACH1 ERAP1 JPH2 ARHGEF3 HIC1 PDE7B NRIP1 ADAMTSL4 ZMIZ2 KALRN ATP5F1E FHIP1A STK4 EBF1 SKI HLA-G PRTFDC1 ITGA2B ARHGAP27 KIF9 CCDC71L
LAMA3 ZSCAN23 PDK3 ZFAT IL38 PGBD2 TLE4 ZNF521 ABCD3 TRDMT1 KLF6 KYNU EXOC3L2 PNPLA3 LINC02915 ZNF484 DNM1L DHX33 HCAR1 NUP210L SUGP2 ANAPC7 LYN GP9 RBMS1
DNAJC4 SPATA31G1 METTL21A GNA12 PILRB HLA-A PDIA3 HDGFL1 GET1
